Gene list: adcy2
Organism: Homo sapiens
Source: Harmonizome dataset GeneRIF Biological Term Annotations
Set type: biological term
Association: gene-biological term associations from literature-supported statements describing functions of genes
Measurement: association by literature curation
adenylate cyclase 2 (brain). This gene encodes a member of the family of adenylate cyclases, which are membrane-associated enzymes that catalyze the formation of the secondary messenger cyclic adenosine monophosphate (cAMP). This enzyme is insensitive to Ca(2+)/calmodulin, and is stimulated by the G protein beta and gamma subunit complex. [provided by RefSeq, Jul 2008] (NCBI Entrez Gene Database, 108)

Genes (9):
TP53, CHRNA3, IREB2, CHRNA5, ADCY2, SPARCL1, MSH2, PTPN11, CDH1
